Organism: Mus musculus
Source: TransmiR v3, literature

Activated microRNAs (25):
- mmu-mir-133a: PMID 19004760, 26512955
- mmu-mir-495: PMID 19004760
- mmu-mir-433: PMID 19004760
- mmu-mir-133a-1: feedback loop; PMID 24068960, 24513286
- mmu-mir-103: PMID 19004760
- mmu-mir-126: PMID 19004760
- mmu-mir-342: PMID 19004760
- mmu-mir-210: embryoid bodies, ChIP; PMID 23818299, 19004760
- mmu-mir-145: PMID 19578358
- mmu-mir-376a: PMID 19004760
- mmu-mir-1: PMID 19004760
- mmu-mir-106b: PMID 19004760
- mmu-mir-451: PMID 19004760
- mmu-mir-92b: PMID 19004760
- mmu-mir-133b: PMID 19004760
- mmu-mir-503: PMID 19004760
- mmu-mir-1a-2: PMID 24068960, 24513286
- mmu-mir-30c: PMID 19004760
- mmu-mir-208b: PMID 19004760
- mmu-mir-143: PMID 19004760, 19578358
- mmu-mir-377: PMID 19004760
- mmu-mir-127: PMID 19004760
- mmu-mir-133a-2: feedback loop; PMID 24058688, 24513286
- mmu-mir-1a-1: PMID 24058688, 24513286
- mmu-mir-151: PMID 19004760

Transcription factor: Srf (serum response factor)
